Organism: Homo sapiens
Source: Harmonizome dataset HMDB Metabolites of Enzymes
Set type: metabolite
Association: protein-metabolite associations by manual literature curation
Measurement: association by literature curation

Genes (42):
ABHD4, ATP10A, ATP10B, ATP10D, ATP11A, ATP11B, ATP11C, ATP8A1, ATP8A2, ATP8B1, ATP8B2, ATP8B3, ATP8B4, ATP9A, CEPT1, NAPEPLD, PEBP1, PEBP4, PEMT, PISD, PLA2G10, PLA2G12B, PLA2G1B, PLA2G2D, PLA2G2E,
PLA2G2F, PLA2G3, PLA2G4A, PLA2G4B, PLA2G5, PLA2G6, PLD1, PLD2, PLD3, PLD4, PLSCR1, PLSCR2, PLSCR3, PLSCR4, PLSCR5, PLTP, SELENOI

Gene set: PE(18:2(9Z,12Z)/16:0)
Link: http://www.hmdb.ca/metabolites/HMDB09088
